regulation of protein localization to mitotic spindle pole body
Candida dubliniensis CD36, Gene Ontology annotations

Any process that modulates the frequency, rate or extent of protein localization to mitotic spindle pole body.

Identifier: GO:1902542
Synonyms: regulation of protein localisation to mitotic spindle pole body
Parent terms: is a regulation of protein localization to spindle pole body
Regulates: regulates protein localization to mitotic spindle pole body
Aspect: biological process
Evidence codes: IEA electronic annotation

Genes annotated directly (1):
- CDC15 (serine/threonine protein kinase): acts upstream of or within, IEA
